Organism: Homo sapiens
Source: ChEA3 tissue library, innate immunity
Content: genes co-expressed with the factor in samples of this tissue

Co-expressed genes (300):
BAG4, NUP43, VPS4B, MSH3, RBL1, KDM5A, ZNF551, SGO1, ZNF549, FRYL, ZRANB3, ERVMER34-1, MIS18BP1, STEEP1, ARID2, RP11-1070B7.3, SMCHD1, NUP54, COG5, LNPEP, CEP192, SRBD1, DTWD1, ZZZ3, ATE1,
UBR2, PTCD3, GTF2H2C_2, ZSCAN12, TBCK, ZCCHC7, CCDC66, SCLT1, IGKJ5, ELK4, PDE6A, PRPF40A, SASS6, ATP11C, ARMC1, CASP8AP2, ZNF443, PUS7L, PDS5A, MYCBP2, ZNF225, IGKJ3, UBE4A, GSTCD, RBL2,
ZBTB14, COX11, POLK, ZNF789, NUP88, PRIM2, MCCC2, MPHOSPH9, ZNF543, ZNF41, AL022067.1, BIRC6, DPP8, C5orf22, ZBTB33, TPP2, ZNF626, ACAP2, ERI2, UHMK1, EPB41, ORC5, DNAJC16, CEP295, MYPN,
DLEU1, ERCC5, MRPL42, AC011330.5, SSR1, GALNTL5, CDCA7L, EXOC2, PRORP, MTF2, GIN1, USP37, COPB1, PIK3CG, NBAS, DHX29, EIF2S3, SETX, USP45, PARGP1, RBBP5, KLHDC1, TBC1D5, STAG3L2, CNOT1,
RP11-648O15.1, IGKJ4, IDE, ICE2, TMED8, GALNT7, ENPP3, FBXO5, STAG3, TTC17, TASL, CORIN, TIGD1, ZNF227, HMGN4, SMU1, XRCC5, NSFP1, RP11-226E21.4, TCEANC, DOP1A, ZBTB24, CCDC192, APPL1, ZGRF1,
ZCWPW1, AIRIM, BNIP2, HERC2P10, RAD9B, SCAF11, NCBP1, ZNF525, LBR, HEATR5B, ZMYM1, ZNF736, IARS2, THUMPD1, ADAT1, VCPIP1, RBM15, AQR, ACTL11P, TMEM40, FANCM, KATNAL2, PIK3C2A, RP11-366M4.11, PIBF1,
KBTBD3, ZNF799, ZNF599, RP11-632K20.7, NHLRC2, MYNN, ITCH, ZNF761, BLOC1S5, SLC30A6, CD160, SHQ1, AKAP10, RP11-680E19.1, IQCB1, RBBP4, ZNF37A, ATP11B, CLECL1, USP25, FYTTD1, AC004381.8, RAD51D, RP11-33B1.1, SDAD1,
PCGF6, RNGTT, RHOT1, RP11-402P6.15, S1PR1, IKZF2, ZNF107, RMDN1, ZNF493, SMC6, NIPBL, ACSM3, ZNF468, TOX4, CILK1, KCTD18, ANKRD44, SKIC3, THOC2, BARD1, ZNF100, VSX1, TRUB1, TDP1, ABRAXAS1,
RNLS, NUP50, DPH6, IGKJ1, ZNF33B, CCDC171, CEP350, ATM, CASP2, CPSF2, AL109923.1, RSBN1L, CLEC2D, NRIP2, MOB1A, GTPBP10, EYS, TRIM61, ZNF724, CFAP418, CCDC91, ZNF518A, BRWD1, SLC10A7, RP11-345P4.6,
MARK2P4, PPHLN1, RPS3AP44, MTDH, NOL8, B3GALNT2, EDRF1, PTER, MS4A10, WAPL, EBAG9, UHRF2, VPS50, ZNF280D, ZNF490, RSRC1, AC012454.4, AP4B1, PAEP, ACSM2A, TRAPPC8, MTRNR2L13, DARS1, PPIP5K2, NIN,
ABCB10, NR2C1, OGFOD1, CYP2B6, CLOCK, RIF1, DNAH12, ZNF619, MNAT1, TAMM41, SUZ12, PNLIPP1, CTD-2245F17.3, DCK, SP3, GMPS, CTH, ZNF124, RAP1GDS1, RP11-34P1.1, RP11-444E17.6, COA1, AC092106.1, SHOC2, CCDC83,
LONP2, ZBTB37, DHFR2, PIK3R4, ASCC1, RBBP7, PSMD10, ELF1, KIF20B, WDR36, ASF1A, LIMD1, TMEM209, FABP2, WASHC4, C2orf15, MAN2A1, TM9SF2, NARS2, FAABTP, RP11-314N13.10, MED23, AKAP19, PPIP5K1, CDK13

Transcription factor: ZNF680 (zinc finger protein 680)
